KYM1 SOFT TISSUE TenPx38
Homo sapiens, Enrichr library CCLE Proteomics 2020

Set type: proteins with high abundance in a cell line or tissue by mass spectrometry
Resource: https://portals.broadinstitute.org/ccle

Genes (580):
AARS1, ABHD11, ACOT7, ACSL3, ACTR10, ADGRL1, AGFG2, AGO1, AHCY, AHCYL2, AHNAK, AKT1, ALDH1A1, ALDH1A2, ALDH7A1, ALG1, ALOX5AP, ALS2, AMPD2, ANAPC4, ANAPC5, ANK2, ANKRD20A1, ANKRD27, ANXA1,
ANXA5, AP1B1, AP1G1, AP1M1, AP1S1, AP3B1, AP3D1, AP3S2, APAF1, APBB2, APIP, APOBEC3A, APOBEC3C, APOBEC3D, APOBEC3F, APOE, APPL1, ARAF, ARF3, ARF6, ARHGAP12, ARHGAP28, ARHGAP35, ARHGAP4, ARHGAP5,
ARHGEF10, ARL1, ARL4C, ARMC8, ARMC9, ARMCX4, ARMH3, ASMTL, ASNS, ATE1, ATG16L1, ATG4C, ATP13A2, ATP2B1, ATP6V0A2, ATXN7L2, B3GALT6, BAX, BBC3, BICD1, BIN3, BRWD3, BST2, BZW1, C10orf88,
C19orf12, C21orf91, C7, CA14, CACNA1F, CADM2, CAMKMT, CAPN1, CARD16, CARS1, CASP1, CASP8, CBR1, CBS, CCDC50, CCDC8, CCRL2, CCT3, CD177, CD79B, CDC42BPB, CDC42EP4, CDH10, CDH12, CEACAM7,
CEP15, CEP44, CERT1, CFAP20, CHKB, CHM, CIBAR1, CKB, CLASP2, CLIC1, CLIC4, CLK3, CLTC, CMTM6, CNOT1, CNOT10, CNOT11, CNOT3, CNOT9, CNTLN, COG5, COG8, COL11A1, COLEC11, COLEC12,
COPA, COPB1, COPG1, COPS2, COPS4, CORO2A, COTL1, CPT1C, CRABP2, CSAD, CSGALNACT2, CSTB, CTAGE1, CTH, CTNNBIP1, CUEDC1, CUL3, CXADR, CYB5B, DCAF11, DCAF5, DCAF6, DCTN1, DCTPP1, DDB1,
DDHD1, DDHD2, DGKZ, DHX57, DIXDC1, DLX1, DMXL2, DNAL4, DNMBP, DOCK1, DOK1, DPCD, DRG2, DST, DUSP3, DUSP6, DYNC1H1, DYNC1LI2, DYNC2LI1, DYNLT1, ECPAS, EDARADD, EEF1A2, EEF1E1, EEF1G,
EIF2AK1, EIF2S1, EIF2S3, EIF3L, EIF3M, EML2, EML4, EPHA2, EPHA5, EPM2AIP1, ERMP1, ERO1B, ERRFI1, EXOC2, EXOC5, EXOC6B, EXOC7, FABP4, FABP5, FAM114A1, FAM120B, FASN, FBXO2, FBXO22, FBXO3,
FER, FERMT2, FGFR1, FHL1, FREM1, FSCN1, FSD1, FZD2, FZD7, GALNT1, GALNT16, GATA4, GBF1, GCG, GCH1, GDI1, GFPT1, GGT6, GJA1, GLI2, GMPR2, GNA11, GNPDA1, GNPNAT1, GOPC,
GOT1, GPS1, GRIP1, GSTM3, H6PD, HADHA, HADHB, HAND2, HAPLN1, HAT1, HDAC6, HDLBP, HENMT1, HERC4, HHEX, HHIP, HIVEP2, HLTF, HNRNPLL, HOXC13, HPGD, HS2ST1, HSD17B11, HSPB6, HUS1,
IARS1, IBTK, IFT140, IFT43, IFT57, IGF2BP2, IKBKB, INF2, INPP1, INPP4A, IPO11, IPO4, IQGAP1, IRF3, ISYNA1, ITGA8, ITM2B, ITPR1, ITPRIP, JAK3, JAM2, KANSL1L, KARS1, KATNB1, KCNH1,
KDR, KIF3A, KIF5A, KIF5B, KIF5C, KIFBP, KLC1, KRT8, KTN1, LDLRAP1, LGALS8, LHPP, LMAN1, LOXL3, LRBA, LRP8, LRRN4, LRSAM1, LTN1, MADD, MAGEA12, MALT1, MAP3K1, MAP3K4, MAPRE2,
MARS1, MDH1, MEIS2, MEOX2, MEST, MICAL2, MKS1, MMRN1, MOB2, MON2, MSRB3, MTFMT, MTHFD1, MTOR, MUC17, MYH15, MYH7, MYH8, MYO19, MYPN, NAA25, NADK, NADK2, NATD1, NBEA,
NCKAP1, NDUFS7, NEK4, NEMF, NETO2, NFAT5, NHSL1, NOMO1, NPEPPS, NPR2, NPRL3, NPTX1, NQO2, NR2F1, NRBP1, NXT2, OBSCN, OSBP, OSBPL6, OSBPL9, OSCP1, OTUB1, OTUD3, PAFAH1B1, PANK4,
PARD6G, PCDH9, PCM1, PDE5A, PDS5B, PEG10, PGAM1, PGAP6, PGM2L1, PGM3, PHKA1, PIP4P2, PKN2, PLEKHA1, PMP2, PNMA1, PNPLA6, POC1B-GALNT4, POC5, POR, POSTN, PPAT, PPM1B, PPP1R21, PREPL,
PRKACA, PRKAR2A, PRKD1, PRMT3, PRMT5, PROSER2, PRSS12, PSMA3, PSMA4, PSMA7, PSMB1, PSMB3, PSMB4, PSMB5, PSMD1, PSME2, PSTPIP1, PTDSS1, PTPA, PTPN12, PTPRD, PTS, PXMP2, PYGM, QARS,
QNG1, QPRT, QSOX2, R3HDM2, RAB6A, RAB6C, RABGGTA, RABL2B, RALBP1, RAP1B, RASA2, RASGRP2, RDH10, REPS2, RGP1, RHBDD2, RIGI, RILPL1, RIN1, RIPK1, RNF123, ROBO2, RPL10, RPL10A, RPL13,
RPL13A, RPL15, RPL18A, RPL21, RPL26, RPL27, RPL28, RPL3, RPL30, RPL36, RPL5, RPL6, RPL7A, RPL9, RPLP0, RPS10P5, RPS15A, RPS20, RPS24, RPS26, RPS27L, RPS3, RPS6KA2, RPS6KA3, RPS6KA6,
RPS7, RRM2B, RTKN, RTL8A, RUFY3, SACM1L, SALL1, SALL2, SCAMP4, SCFD2, SDHC, SEC23A, SEC24A, SEC24D, SEC31A, SEMA4F, SERINC3, SERPINB6, SERPINB9, SETD1B, SFT2D1, SH3BP5, SH3GLB1, SH3RF1, SH3RF2,
SIK2, SIN3B, SKIC2, SLC1A3, SLC20A2, SLC23A2, SLC25A1, SLC25A22, SLC25A25, SLC25A3, SLC29A1, SLC30A9, SLC35G2, SLC5A3, SLC7A6, SLK, SMIM1, SNRNP35, SNX19, SNX9, SORBS1, SOX9, SPTAN1, SPTBN1, SSBP4,
ST3GAL5, ST7, STK32C, STN1, STRA6, STRADA, STRIP1, STRN3, STX18, STXBP2, STXBP5, STYK1, TAOK2, TBC1D17, TBX18, TBX2, TCL1B, TELO2, TEN1, THSD4, TLE2, TLR9, TMC7, TMCO4, TMX4,
TNFRSF10A, TNKS2, TNPO2, TOM1L2, TOP3B, TPK1, TRAF3, TRIM23, TRIM32, TRIM55, TRIM6-TRIM34, TRMT11, TSC1, TSPY10, TTC39B, TTC5, TTC8, TTN, TUBGCP3, TWF2, TXNRD3, TYRP1, TYW5, UBE4B, UBR4,
UNC13C, UNC5B, UNC5C, USO1, USP24, USP47, UVRAG, VARS2, VCL, VCPKMT, VEZT, VPREB3, VTA1, WARS1, WDR41, WDR44, WDR54, WDR6, WRNIP1, WT1, WWC2, XPO1, YES1, ZAP70, ZBBX,
ZC3H7B, ZCCHC3, ZDHHC21, ZIC5, ZNF341
